GO term: taurine binding
Species: Canis lupus familiaris
Database: Gene Ontology annotations
Description: Binding to taurine.
Identifier: GO:0030977
Parent terms: is a alkanesulfonate binding
Aspect: molecular function
Evidence codes: IEA electronic annotation

Genes annotated directly (1):
- GLRA1 (glycine receptor alpha 1): enables, IEA
